microRNA set: HSPB6
Species: Homo sapiens
Database: miEAA, NPInter mature

microRNAs (52):
- hsa-miR-629-3p
- hsa-miR-30c-1-3p
- hsa-miR-3127-5p
- hsa-miR-27b-3p
- hsa-miR-193b-3p
- hsa-miR-2278
- hsa-miR-1228-3p
- hsa-miR-493-3p
- hsa-miR-1253
- hsa-miR-1185-5p
- hsa-miR-3064-5p
- hsa-miR-3116
- hsa-miR-644a
- hsa-miR-449a
- hsa-miR-550a-5p
- hsa-miR-4270
- hsa-miR-6504-5p
- hsa-miR-548u
- hsa-miR-665
- hsa-miR-25-3p
- hsa-miR-193a-3p
- hsa-miR-34b-3p
- hsa-miR-3153
- hsa-miR-1207-3p
- hsa-miR-2110
- hsa-miR-449c-3p
- hsa-miR-3202
- hsa-miR-320e
- hsa-miR-30b-3p
- hsa-miR-491-3p
- hsa-miR-762
- hsa-miR-3190-5p
- hsa-miR-149-3p
- hsa-miR-765
- hsa-miR-143-3p
- hsa-miR-34c-3p
- hsa-miR-4259
- hsa-miR-30c-2-3p
- hsa-miR-449b-3p
- hsa-miR-1182
- hsa-miR-661
- hsa-miR-34a-3p
- hsa-miR-486-3p
- hsa-miR-1909-3p
- hsa-miR-3126-3p
- hsa-miR-1231
- hsa-miR-1193
- hsa-miR-1251-5p
- hsa-miR-151a-3p
- hsa-miR-875-3p
- hsa-miR-635
- hsa-miR-3170
